Disease: autosomal recessive Robinow syndrome
Species: Homo sapiens
Database: GenCC gene-disease validity submissions
Identifier: MONDO:0009999

Genes (2):
- NXN (nucleoredoxin): supportive (autosomal recessive, Orphanet) PMID:29276006
- ROR2 (ROR family WNT receptor 2): definitive (autosomal recessive, Ambry Genetics); strong (autosomal recessive, Labcorp Genetics (formerly Invitae)) PMID:282774 PMID:10651906; supportive (autosomal recessive, Orphanet) PMID:20301418; strong (autosomal recessive, PanelApp Australia) PMID:10932186 PMID:10932187; 1 more
